Organism: Homo sapiens
Source: DisGeNET, curated associations
Class: Congenital Abnormality

Associated genes (4):
- FBN1 (fibrillin 1): score 0.45; CTD; 1 papers
- ABL1 (ABL proto-oncogene 1, non-receptor tyrosine kinase): score 0.30; GENOMICS_ENGLAND; 1 papers
- NPR3 (natriuretic peptide receptor 3): score 0.30; GENOMICS_ENGLAND; 1 papers
- FZD4 (frizzled class receptor 4): score 0.30; CTD; 1 papers

Disease: Arachnodactyly
UMLS: C0003706
